microRNA set: GO0060766 negative regulation of androgen receptor signaling pathway
Species: Homo sapiens
Database: miEAA, miRWalk GO mature

microRNAs (36):
hsa-let-7b-5p hsa-let-7c-5p hsa-miR-122-5p hsa-miR-124-3p hsa-miR-128-3p hsa-miR-132-3p hsa-miR-138-5p hsa-miR-155-5p hsa-miR-16-5p hsa-miR-181a-5p hsa-miR-181b-5p hsa-miR-181c-5p hsa-miR-192-5p hsa-miR-199a-5p hsa-miR-21-5p hsa-miR-215-5p hsa-miR-216a-5p hsa-miR-217-5p hsa-miR-222-3p hsa-miR-24-3p hsa-miR-26b-5p hsa-miR-27a-3p hsa-miR-30a-5p hsa-miR-331-3p hsa-miR-335-5p
hsa-miR-342-5p hsa-miR-34a-5p hsa-miR-449a hsa-miR-449b-5p hsa-miR-484 hsa-miR-615-3p hsa-miR-671-5p hsa-miR-9-5p hsa-miR-92a-3p hsa-miR-93-3p hsa-miR-98-5p
